Organism: Macaca mulatta
Source: Gene Ontology annotations
Aspect: molecular function
Evidence codes: IEA electronic annotation

Genes annotated directly (2):
- MLH1 (mutL homolog 1): contributes to, IEA
- PMS2 (PMS1 homolog 2, mismatch repair system component): contributes to, IEA

Genes annotated directly: enables, IEA (5):
ATR MCM8 MCM9 MUTYH TREX1

GO term: MutSalpha complex binding
Binding to a MutSalpha mismatch repair complex.
Identifier: GO:0032407
Parent terms: is a mismatch repair complex binding
